clathrin-dependent synaptic vesicle endocytosis
Homo sapiens, Gene Ontology annotations

Clathrin-dependent endocytosis of presynaptic membrane regions comprising synaptic vesicles' membrane constituents. This is a relatively slow process occurring in the range of tens of seconds.

Identifier: GO:0150007
Parent terms: is a intracellular transport; is a synaptic vesicle endocytosis; is a clathrin-dependent endocytosis; is a vesicle-mediated transport in synapse; part of synaptic vesicle recycling via endosome
Aspect: biological process
Evidence codes: IBA biological aspect of ancestor

Genes annotated directly (2):
- ITSN1 (intersectin 1): involved in, IBA
- ITSN2 (intersectin 2): involved in, IBA
